Organism: Homo sapiens
Source: Harmonizome dataset GO Biological Process Annotations 2015
Set type: biological process

Genes (2379):
DMRT1 MTOR SETD2 RADIL SEMA3D SLC2A14 RAB27A CCDC47 HACD1 VDAC1 CREBL2 IGF2 TREM2 HDAC9 MYO9B SH2D2A DNASE1L2 PDE4D ELF2 RPGRIP1 LHX6 DAZ4 TNC CSRP2 BBS9
CEBPE MSX2 PODXL SNX1 NANOG TGM1 SIX3 GNPTAB JUN AMBRA1 GAB2 ANKS1A TDRD9 ELF5 FERMT2 XRCC5 AGT BMP6 BCL6 ECT2 SLC7A6OS DNAAF1 CCDC85B SRGAP2 CLIC4
PTCH1 LIF QKI NEUROG2 KMT2B CASP6 ARL4A ANXA13 AMELX MAP6D1 OCSTAMP PAX6 SP1 SRPK2 KIF2A RBFOX2 PLET1 CHRDL2 NOG NAB2 KIF14 EPHB3 TPD52 TAGLN2 TEC
CXCL12 PLPPR4 RAB1B PITX3 STK3 CAV3 RNF151 CSK SH2B2 MYF6 MMP8 NPTX1 SPATA31A5 CAT EPB41L5 BMPR1A PABPC1L ULK1 MCIDAS SPATA24 LRG1 SLC4A7 BLK FZD5 COL27A1
CDH15 CDC73 BSCL2 AMIGO1 BCHE MLH1 IL6 FN3K JAGN1 KDM1A GDF1 NYAP1 LTBR UHRF2 ZBTB18 GRXCR1 EPHA5 EDARADD PARP1 ABCB5 TNP2 TYMS PAX1 COL12A1 DAPL1
EIF2AK3 STEAP4 HOXB13 ENG CALR3 GDF10 MMP9 KIF17 CD9 RHOH SLC7A11 RHBDD1 HOXD1 C1QTNF3 NUMA1 AFF4 RSPO2 DBX1 NECTIN2 PRRC2C ADCY1 SUV39H2 AXL FUT7 SPATA31C2
ZFP42 ASAP1 SPMAP2 CUL3 HIP1 MYOCD IQGAP1 FZD4 CTBP2 MYL2 NHLH1 CBFB POU3F1 MAPK12 ADAM9 SULF1 KDF1 IRF8 AKT1 BRCA2 ZBTB1 FGFR3 TTN MNX1 WFIKKN2
SSBP1 BMP5 TLX3 PANK2 ACVR2B KRTDAP SOX11 HAS2 LAMC1 TP53 DPY19L2 MYRF HTRA2 BMP8A AXIN1 CAV2 APC HIPK1 SOX6 TNN CTTN ZFP36L1 TWIST2 CLU MALT1
ACE KASH5 NEUROG1 MORC1 SIN3A TSPAN2 ANK1 ROPN1L GJA1 PIWIL4 IARS1 SLC26A6 RPS6 CATSPERB GPM6A PAX3 SLITRK3 LEO1 SIDT2 STAT1 ELF1 FOXP4 ANPEP TIE1 ALS2
LOXL2 OFD1 PRAME IFNW1 GP1BA ZNF689 TYK2 EREG BPGM RMDN3 DLX1 SEMA4A COL24A1 TNFRSF11A NFATC3 RARG IFNA5 SPATA31E1 HTR2B REST PDPN FEZF2 IL10 RPGR EPO
WNT9A ISL2 SMAD2 TFF1 CASP3 RELB RFNG MEI4 CBFA2T3 FOXC1 VAMP5 SHROOM1 COL18A1 GABRB2 PROX1 PIP5K1A MDFI SPATA9 TEK PAX4 HES4 HEXB POLDIP2 CRYAB TMEM91
NKX6-1 COL13A1 BARX1 BLOC1S6 ARID5B FANCC CD24 GGNBP2 CYLC1 TLL2 KLF5 DRC7 RAB8A GAS7 DCLK1 NEUROD1 M1AP PXN GNAT2 FBXO45 FOXA3 CDX2 HELT CDK1 SART3
FASLG EVPL SPINK5 KLHL10 ZNF541 PRM1 PRDM1 BGLAP HEMGN H1-6 HEY2 IFNA17 TP73 WDR62 HIVEP3 LMX1A ANKRD1 CEP57 FLNB NOTCH1 RNF8 FOXH1 FGF5 DTX1 ONECUT3
TBCCD1 ERBB4 PHLDA1 NOX4 ATL1 C1GALT1C1 UPK1B HOXA7 SPRR1A SIX1 ESCO2 FOXJ3 POPDC1 KIAA0586 SOX2 SOX8 EFNA2 FSCN2 GNAQ GDNF PLXNB1 PRDM8 MRC2 NNAT ITGA4
NPPC FANCG FLNC TRIM15 GABRB3 WFIKKN1 PLAGL1 MMP14 SETSIP SLC9A4 RIPK3 KLK8 OVOL1 VSIG1 SLITRK2 CASP2 XK TSPY2 MYEF2 CLN5 MTF2 UNC45A FLT3LG TRIM32 AKR1C3
SDF4 ZMYND15 BSPH1 CSNK1A1L PCNA EFNA1 CTSV PRKCI CFAP221 CTBP1 NFIB PTF1A FXR1 B9D1 HMGA2 CACNA1A LY6D PRM2 BFSP1 MDGA2 SPANXB1 AVPR1A SPATA31D3 CHRNB2 TYRO3
S100A7 ANLN LIG4 FOXF2 LAMB1 CRYGD ATP5IF1 FZD8 ITGA2 TCEA1 SPRR2F LDB1 TNFAIP2 ZBTB16 MGP POU3F3 PTHLH TRIP13 MIXL1 FHL1 WNT3A SENP2 CXCL17 COL6A1 HNF1B
EZR DEUP1 DDIAS PTK7 LRP6 CYP24A1 DLX2 MECOM PDGFB B4GALT1 MLPH APOLD1 BHLHE41 TCF23 GPM6B NKX2-2 CCK HES6 ALX1 LBX1 GDF7 IBSP SNRNP200 HDAC10 NTRK2
HSPE1 ALAS2 EGFL7 HEY1 FOXK1 CNN3 ACVR1 SP7 IFT88 CNTF PIP4K2A PTPN22 PTER HHEX ARID5A WNT10B KRT16 MPZL2 EDNRB IRF6 HDAC5 RITA1 CYP17A1 IL1RAPL1 HINFP
PSMB10 CCNB1IP1 ATOH1 RACK1 BRAF NOBOX IL4 PTK2 MYH6 IVL SOX1 BNIP2 FGF8 DSG4 CTNNA1 TRAPPC9 DNASE1L3 HIF1A PPARGC1A SEMA4G SEPTIN7 ESR1 LATS2 DHRS9 MSX1
PTPN11 RAP1A KRT3 SMAD1 NFATC4 BCL2 WNT3 SPDEF SDC1 ZNF521 CNOT3 TBX20 ATAT1 PLEKHA1 PIK3CD AKAP9 GPR183 ADGRB1 EML1 ROBO2 ZBTB7A ADGRF5 PACSIN2 ZHX3 FOXK2
SRD5A2 SPATA16 ACHE PAX8 RGS2 SPEG GPC3 ADIPOQ GDF2 FARP2 HDAC11 KLF4 RBM4 TBCC CYP1A1 ETS2 SGCD MYB CTNNB1 COL4A2 SIX4 FLOT1 FLVCR1 HPS6 IL1B
IL21 PLAC8 PTPRC SDC2 PAQR5 BTG4 HLF NPAP1 MET HYAL2 FLT1 FGR PAPPA2 ADIG PDGFRA DMRTA2 GATA5 PLP1 SMARCD3 AKR1C1 FOXR1 MYH11 MAML1 BLM TFCP2L1
CHUK IFNA4 PCSK9 PDLIM7 ADAM18 WDPCP RPS15 CFTR IFRD1 VCAM1 TJP2 FCRLA E2F4 CDKN2C CGN ABL2 GATA6 FZD2 NGRN POU4F2 SEMA6B INTU MXRA8 DNASE2 GATA1
PTH1R SOX15 PTPRZ1 ATP7A SRPK3 UPK3A CASP5 ZAP70 SOCS7 RPL22 CYB5R4 PAXIP1 ANXA2 BARHL2 AXIN2 LEMD2 BCL11A ZNF703 MINK1 NDRG4 PIGT SH2B3 MGMT SFRP1 LLGL1
INSM1 NDUFS6 USH1G SMYD1 ELK4 ACTL8 VIM SLC1A3 NDEL1 ARHGEF7 ACADVL MEI1 RBPJ EPHA2 ERCC1 RNF17 WARS2 EBF2 RSAD2 FRZB IKZF1 ZNF268 RAG2 TSC1 TET1
FLT3 WNT6 RBM38 ARHGAP24 AIMP2 PKDCC WWTR1 VAMP3 FLG SATB1 SPIB ACER1 CYP26C1 GRIN2A BDNF FBXO5 FOXS1 ZNF423 HOXD9 HOXB3 SHROOM4 POU4F1 NR0B1 ELL3 THRB
CYLC2 TSSK2 FOXO4 CCNB1 FOXD3 LINGO1 MYT1 DRD1 EIF2B4 MYADM RRS1 RAB29 CHRDL1 RAP2A IFNA16 MITF VDR MAP6 SOX18 FAM120B MDK HOXC10 FBXO9 PAFAH1B1 MERTK
THOC5 ATOH7 ZFP41 ATM NRBP2 HTT CRIPTO BCCIP SPATA2 FMN2 ETV3 GFY SAP30 AGGF1 DDX20 PAQR7 EMX1 HSD17B4 WNT7B SFRP5 SOX21 APOE MLF1 RPS14 MREG
TSKU HOXD10 EPOP FYN PGK1 BMP3 EXT2 KIT CIMAP1A WDR77 E2F7 ABI1 RORA LMX1B SLITRK6 TNK1 SSPOP IL15 DMTN PRDM12 SPRR2B CES1 ANGPTL4 TMEM106B MAPK8IP2
PDE2A KRT10 GIGYF2 CCR7 IFNA21 IL17C RAP2B RASGRP4 UCP1 NOTCH2 NCOA6 GLRX2 HTATIP2 KAT8 NRL NLRP14 RDX NKX6-3 MYT1L SGCB UBD SPAG9 AFG3L2 MKX CBY1
YIPF6 CD4 UNCX F2RL1 DLK1 PTPN6 PTK6 EPHA1 PPP3CA DHH RBM45 LEFTY2 TRIM54 ECSCR NTNG1 CAPZA3 NKX2-6 NR1D1 GPAT4 HRH2 POU6F2 BCL9L RAB3A CDK6 POLM
GMCL1 MYBBP1A OSTN PEX11A FNDC3A CENPF DKK1 ZNF784 PLPP3 PREX1 ADM ZIC5 ABL1 GLIS2 TLL1 FFAR2 PML SLC25A38 PAPPA RPS19 RXRB SPRR3 LHX4 SATB2 TXK
TYRP1 MICALL2 NFIX CELF1 KEL FRK PRSS42P PSEN2 PARD6B ASF1B BARX2 RAMP2 SLC8A1 NIF3L1 BMP1 HPRT1 LCK DYNC2H1 BHLHA15 EID2B DVL1 GAS6 ZSCAN2 TXNIP MFSD2A
ALYREF DMBT1 IHH POU1F1 VSIR RELN GAP43 EN1 ARHGEF26 TENM4 THSD1 MARVELD2 WNT7A DSCAML1 UBB RIPOR2 DAB2 GREM1 ROS1 ELF4 HMGCR YY1 TCTN3 PDE3A EYA1
MED1 PSMD11 TOPORS MECP2 HAP1 UCHL1 MAK NTRK1 CERS3 PICK1 CCL3 DCDC2 TEX19 NFATC1 DHTKD1 TCP11 GLI3 CNP LILRB1 SCUBE1 NOTCH4 GJB5 SHROOM2 TPP1 ZFPM1
DLX6 MEF2D PLOD3 SPAST RETN CACNA1S MACIR WNT4 GAK NELL1 ADCYAP1R1 BDH2 SPMIP6 GGN HNRNPC PRMT7 BTK EN2 DAZ2 ITGB1 FRS2 DHX9 CITED1 SOAT2 RPS3A
FOXL1 SMAD6 CMTM7 DHRS2 FOXL2 LAMA3 DIAPH2 LRRC8A ATP8A2 JARID2 TOP2A FOXN4 FOXE3 LEF1 CCIN CEP120 ETV4 PTK2B RRAS NPHS2 GNA13 RDH14 FA2H RPS6KA2 ZBTB7B
NRP1 TMEM67 LAMA5 ZNF750 TENT2 TYMP RSL1D1 CDKN1A GALNTL5 MTPN CD34 SPP1 TRPC4 ADRB2 TACC3 ADA IFNA14 RNF114 SPAG6 IGFBP5 PEAK1 LRRK1 TBCB LRRC10 TDRD1
DCT LRP4 S100B BFSP2 KIFBP USP13 TDRD7 DCSTAMP UPK2 FOXN2 PLEK NTRK3 KDR FERMT3 HDAC1 CLIP3 CEBPB IRF1 BMPR2 EPB41L3 CHRD PHOX2B RILPL1 ATF3 RCOR1
SHC4 GDF15 NFAM1 SHANK3 IL7 MKS1 HSPA2 SLC9A6 CASP9 ANTXR1 MOV10L1 PBXIP1 EDF1 NDRG3 DLL1 BAK1 BRSK1 MDGA1 GSTA1 SLFN5 SOD2 FEM1B VIPAS39 ARL6 BMPER
CFAP410 BMX SRSF4 FZR1 IRF4 LHX8 SRF VCAN TMEM216 BHLHE22 NLGN4X TXNDC2 DZIP1 SRC ADAD1 CDKN2B PTPRD PRKX WNT8A RXRA CNTN4 PRTN3 IFT80 SIX5 KLHL40
SNX19 PRDX3 TBC1D20 PREX2 MYH9 IREB2 SIRT1 ELF3 NME5 RBM11 CPS1 MRTFB STRBP LRRC17 NEUROD6 SPATA31D4 SLC4A5 VSX2 CAVIN4 KDM6A TGFBR3 TACC1 NUS1 TET2 CDSN
SMARCB1 ACTA1 SRY TNFRSF13B ZNF335 WWOX LGALS3 STRA8 LGR4 SNAI1 SPATA25 CNMD OCA2 BYSL ETV6 SMARCA2 PAK1 KLF1 TAF7L OSBPL11 ADAM8 LIN28A KNDC1 PACSIN1 RND1
UNC5D RASGRP1 TIRAP GPX1 BCL11B ZNF488 FECH NOTCH3 ITGB3 KAT6A SUV39H1 REN ODF1 ULK4 KIRREL3 VAX1 KIDINS220 IFNA6 NTF4 GADD45G GADD45B LAMC3 TTLL7 PAX2 ID4
ARL11 ARNT INHA SOCS3 SYNE1 FIGNL1 SHANK1 ERCC3 GPSM2 GSK3B SORT1 C1GALT1 FGFR2 PDPK1 ERAP1 TSSK1B L3MBTL3 TESMIN SS18 DDX25 PIK3R1 GBX1 RP1 AVIL SERPINH1
CLEC1B ANK3 ITGB4 SHROOM3 EMX2 MEOX1 PRKACA CATSPERZ FIS1 AAMP ITGAV HYDIN EIF2B3 CCKAR VIL1 CHAC1 FOXP1 HOXA1 SRMS GPNMB TACC2 HRAS TCF3 CTNNA2 ERBB3
DAZAP1 EHF GSTA2 CLDN3 AKT2 GLO1 DNER OSR2 SPATA31C1 HSBP1 BAX TBR1 PPP3CB FOXD4L1 FOXO1 ANKRD2 SEMA4C NR2C2 HAND2 BTBD3 SPATA6 TRIM28 ITFG2 VEZF1 LORICRIN
TBX1 APBB1 NGF SOAT1 CATSPER4 CREB1 CFAP20 CACYBP NPHP1 HBZ GSX1 POPDC2 FOXD4L6 TAL1 ANG MAP2K6 CBFA2T2 LHX3 RAG1 PAF1 JMJD6 ZNF431 BNIP3 WNT1 INHBB
SHH NR2E3 CALR ASCL2 PGF SLC26A3 GFI1 TGFB2 FGFRL1 WNT10A SLC9A1 TESC CHD7 TBX6 SMARCA1 GDF5 VSX1 SNX2 MAP3K20 TMEM204 INHBE CCN2 AACS DMC1 RORC
SCRIB BASP1 BZW2 NUMB OMP IGF1R A2M TIGAR DCAF1 CAMK4 ALPL WASF3 TMEM79 PER2 BLNK CEP131 AMER1 MTMR2 OPA3 NKX3-2 FN1 MYH10 FGF2 CAND1 CREB3L2
ADAM15 THPO SPRR1B CACNA1F SEMA3A CR2 EPHB2 WNK1 USH1C LYN GDF3 ZFAT CDKN1C ID1 UPK1A CDH1 ARHGEF28 IFNA8 HERC4 NAPA FIGLA WASF2 RAPGEF3 RAB1A NTN4
BOLL ATP2B2 BCL3 GPC2 GLI2 GSC HES5 PPARD SLC22A16 ERF DLG5 B2M DEAF1 AGTPBP1 PLCL2 GFAP NR2F2 CATSPER2 PTPRO METRNL MAST2 ACVRL1 DACT2 UTP14C PPP2R1B
SLC26A8 FLNA FGF23 SRCIN1 IL18R1 FABP4 IFNA7 ARL13B SIX2 OLFM1 VPS52 SLITRK4 IFT43 ALK NR2E1 SYNE4 RAPGEF2 SPRR2A WNT9B WDR7 VPS33A RLIG1 TDRKH WT1 MMP21
FZD7 TCFL5 DAPK3 PHOX2A MYF5 TRIM10 PLD6 PSMC2 ANGPT1 SSH1 MAPK7 DMRT3 TGFB1 FGF18 SAMD9L NPY RASIP1 ADAM17 DCC DNM1L HERC1 MAP2K1 DLX3 ATF2 NAB1
TBC1D32 PSMB8 BMP2 ETV1 DMD TUSC2 CIB1 PAX7 LEFTY1 CELSR2 LAMB3 ATG7 CSTA PAK3 LRRK2 CDH2 CCHCR1 TBX19 MYO5A TRAF6 TBX2 BCL2L11 NEFL POU4F3 RARB
ZSWIM6 ETV5 POU2F2 TSNAXIP1 ANXA7 FNIP1 DAZL DUSP10 CDC42 ZIC1 TCTN2 PIWIL3 PTPRU PTPN23 COL2A1 ATP11C POU3F2 HOXA13 AZI2 RBM47 MRAP ANXA4 XIRP1 SOX17 IFT52
BMP8B MYORG SLITRK1 TAF8 DCHS1 GIMAP1 TNF CC2D2A INSL6 LAMB2 RUNX1 HUWE1 WNT8B ZBTB24 ID2 FBXO40 MYOC GSTM3 TDRD12 DAB2IP ZFP36L2 HOMER1 MSI2 NKD1 CCL21
SOX5 SLC7A5 TBX21 HRNR IFI16 SCEL NAA15 MATN1 DSP REC8 STX2 TSPY4 TRPS1 PSD2 BAIAP2 NPHS1 SLIRP TOP2B S100A6 TOLLIP MARF1 CYP26B1 MAGI2 MAF PITX1
STAT5A ARID4A CCDC66 CSF2 COL15A1 TAGLN EFNA4 TMEM143 PRDM13 IGF1 METRN CBR1 DYRK3 SMOC1 HDAC7 ADIRF FOXR2 MEIS1 IFNG MAFF ETV7 GRHL2 GLMN CACNB4 HOXA2
TWSG1 ZNF516 CABYR TIPARP NR4A2 SIPA1L3 FIG4 DLX5 TSHZ3 SUPV3L1 KIF3A ITM2C EPB42 CNOT2 CBX2 SFRP4 NPM2 NAGLU ITK GPSM1 PMCH SFXN1 SPOCK1 CBLN1 CLPTM1
RTN4 DHCR7 AKR1C2 PPP1R16B FLI1 NKX2-8 ASZ1 ITGA3 DLG4 FSCN3 SOX10 TNP1 COL8A1 ITGB1BP1 ITGA7 DDIT4 DAZ1 TMEM100 IDUA ASPM OLIG3 LGALS1 TH CDC25B DAZ3
GATA4 JUND ROBO4 KRAS PDE1B SPR RC3H2 PCSK4 FKBP6 ITGB7 STAC3 LIPA GABRA5 RAB10 DNAI4 PLG CRHR1 S100A4 MMP24 NLGN3 MYOG GRK1 HEYL BATF2 CHD2
FOXQ1 STK4 PITX2 NTF3 UFL1 ASF1A SHOX2 IFNB1 PARVA KLF15 EEF2 CLN8 CPLX2 NANOS3 DICER1 CTF1 XRCC4 HOPX HNRNPAB FGF10 HOXA11 ALKBH5 MAFB AGR2 SH3PXD2B
LGI4 TFRC DOCK7 OLFM3 MMP19 CCNO SMAD3 MRTFA S1PR1 ATRAID FOXC2 SPTBN4 TULP1 ATP8B1 ILK ATXN2 TLX1 PAX5 NHS PRDM14 BOK MAP3K4 PRDM16 TGFBR1 TNFSF11
FOXN1 HOXC8 HERC6 BTG2 ACTR3 HSPG2 SMYD3 TTC21B SEPTIN4 VTN MT3 DTYMK KLHL41 MAPK11 HIPK2 ITGA8 MYOD1 BMP7 GJC1 CDON ECE2 RBMX IRX5 RAC1 RAB25
KRT8 GABPA SPATA31D1 SFN RPS6KB1 VAX2 DRD2 COPS2 CIT ESR2 KLF6 CEBPA MADCAM1 AICDA ALDH6A1 TCF15 NUPR1 HS6ST1 FBL FADD SERPINB12 HORMAD1 TIAL1 TRPM1 HOXB7
UQCRQ NEXN BPNT2 TDRD5 FERD3L PICALM SMAD4 TEKT3 HIRA GSDME EGR2 ODF2 BRSK2 NME8 ELK3 NXN NPHP3 CLCN2 DTNBP1 PGR HES1 ICAM1 FZD3 RPS11 MAEL
IGFBP3 SPATA31A6 STMN1 FASN ESRRB PRLH STC1 HOOK1 CSF1 SND1 ITGAM ACIN1 LEP PLXNA4 KRT14 EOMES TNK2 NODAL MSTN PTCD2 DACT1 BATF COL7A1 SPIC GNGT1
FOXB1 NKAP BMPR1B PRKDC PTEN THSD7A POU2F3 SFRP2 UNC45B TCF7L2 TST IFNE TTC8 PPDPF ZC3H12A OTX2 SOX4 MT1G FOXO3 LHX5 TGFB1I1 ZFPM2 TNFSF9 PPT1 BBS2
IL31RA RET FAIM2 CATSPER3 OGDH LYL1 SULT1B1 SALL3 TMEM176B JAK2 HSF4 EPHB1 ASB2 BEX1 OSR1 RFX3 OVOL2 PLA2G3 HEG1 KAZALD1 MYCBP2 GALNT11 POU3F4 ACSL6 IFT20
JAK3 MAPT NCKAP1L EXOC6 INHBC HAND1 ZNF385A UGT8 AMOT DSCAM RYR1 ACVR1C TGM3 ST14 CHSY1 PIH1D1 FGF6 TFAP2B CAV1 ADRB1 ITGA6 VEGFA NKX2-5 CAMK2G FOXA1
FZD9 AGPAT5 OSBPL8 FGFR1 MYH14 TNFSF8 ALDOC GBA2 SPO11 NTNG2 WEE1 ALOXE3 DYNLT1 NIPBL RUNX2 FOXD2 INSC GDF9 RYK ATOH8 LST1 LHX1 MCOLN3 GSX2 ROCK2
HNRNPH3 STAT6 CUX1 SMARCA4 ASCL1 ARHGEF2 GPLD1 EMD SLC9C1 NLE1 KRT19 WNT2B MEGF10 GRID2 ACTA2 ARHGAP22 LMO4 RXRG IQUB CYTL1 ANGPT2 ACSBG2 AFG2A YES1 ATP5F1B
GTF3C5 ZC4H2 ITGA5 TBX18 CDK5RAP2 NEO1 FOXM1 SRD5A1 HOXA5 RO60 TBX5 SIM2 NEUROD4 RAN CLEC5A PID1 IL1A HMX2 IL2 TMEM190 MYO1E PIWIL1 SRRM4 MYO7A DCX
INSL3 SPATA31A3 NDRG2 PNPT1 PARD3 FGF9 ONECUT2 ARL3 NEUROD2 SKIL AKIP1 LIMD1 TSPY8 MB CDK5R1 CD79A MICAL2 CNGA3 KLF2 PEG10 DOCK1 ERH PPP4R2 MEN1 ANXA1
FOXE1 BECN1 NUDT7 MFF RXFP2 WNT5B LGALS8 YBX2 HCK BMP15 SEMA5B SF1 SYNCRIP CPT1A BMP4 LAMA1 CEND1 OLIG1 ITGB5 EIF2B1 RILPL2 COL11A1 FOXP3 DNAJA3 WIPF3
CXADR STON2 SLITRK5 ERO1A MAL TMTC3 RHAG IL11 FOXJ2 CDK5 ITGB2 PIR USH2A ALDH1A2 MSN PDILT OSGIN1 PSD4 DBNL ERBB2 GSN JAG2 LRMDA EDN3 SPATA20
NES FZD1 KDM6B BCL9 SLC8A3 SQSTM1 ZNF683 HEATR9 SEMA7A CDH11 ERCC2 INA TJP1 HLX ILDR2 HDAC2 FOXA2 SMO OLIG2 NFKB2 SOX3 CSF3 SCARF1 ADRB3 DUSP6
SLC2A4 STAT5B ITGA11 EYA2 MYCBPAP MEIG1 RAP2C CNTNAP1 CLCF1 MBNL1 TUBD1 YIPF3 PTPRJ TBCE TGFBR2 FOXD4L3 CTSB LOXL3 RAB13 RRBP1 TBXT COL1A1 WNT16 PTGS2 GSTK1
FST IL25 SPRY2 PATZ1 ATF5 BMP10 CD3D EPHA4 JUNB TNNI3 FOXD4L4 NR2F6 COQ7 KITLG MEF2C ONECUT1 TWIST1 HPS1 TFAP2A ZMIZ1 GATA2 ERG VHL DND1 NF2
MTSS1 FOXD4 RBM24 CCL19 MFAP2 ZHX1 FOXI2 DNAJC13 KMT2E OTP ISL1 MATK CERT1 EDN1 PRKCA PAQR8 PTBP3 KRT6A FAM20C USP42 SAV1 PROP1 ID3 RNASE10 LRTOMT
SPRR2G PDE6C TSSK4 TCF7 TEAD2 DGKG APP RAPGEF6 LRP5 LRRC8C SPATA19 NRAS ARMC6 TULP3 ABHD5 FGF4 CADM1 IFNK TMOD3 P2RX2 SNPH FBXW7 STAT3 RDH13 SLCO4C1
RTF1 INHBA SOCS1 DRAXIN ROM1 ANGPTL8 MYO6 ACKR3 MSH2 KLF7 PSEN1 NOC3L GLI1 E2F8 CHST11 EIF2B2 HMG20B TBATA CSF1R RFLNB PLXNA3 MIA3 ABT1 CHD5 SZT2
P2RX7 GAS1 NUMBL GDPD5 MSGN1 DLL4 IFT74 PRDM6 PLK4 GDF6 FOXJ1 CLTC BAG6 FER RP2 SGCZ MYLK2 FARP1 NKX2-1 HOXB5 FGF22 MAP1S PYGO1 HDAC4 EDNRA
BRDT RARA CD8A MGST1 EIF2B5 NBEAL2 PPARG WNT2 WNT5A TSG101 SKI DDX21 BBS4 DLD CRB1 KCNAB2 ADD1 FABP7 YAP1 NF1 TNMD NYAP2 NCOR1 FOXB2 TP53INP2
FOXF1 PLCG2 SGCG LMNA SPATA31A7 LEMD3 RFX6 ETV3L NOTO EDA2R GCM2 SMPD3 SRA1 IFT122 UNC119B RDH10 CHRNB1 PTCHD3 SLC11A2 TCTN1 HAPLN2 BIN3 SFMBT1 TP63 CELF4
SPI1 TMC1 FAT4 ADNP2 PSAP PLCB1 EPCAM MCL1 MMP15 NFE2L1 CREB5 DNM2 CCN1 RC3H1 KMT2D HNRNPU MAP2 CYP11A1 RARRES2 CYP26A1 CD40LG SMURF1 BOC CITED2 CRYGB
HMX3 G6PD NEFH NKX2-3 CTR9 TMF1 SNAI2 FOXD4L5 GDF11 CD28 TBX3 HOXB4 TFAP2C GPC1 F11R OSTM1 HGF LATS1 DNPH1 SMAD5 GNA12 SALL1 FHL2 PBX3 GNAT1
SIM1 ETV2 ATG5 FSTL3 LIMS1 BIN1 TAF4B STIL EID2 COL4A1 EPAS1 IL7R NTN3 ADAR TCF21 CIAO3 CACNA2D2 FOS TXNRD3 EGFL6 COL19A1 CCND1 SP3 WNT11 SGPL1
FKBP8 PACRG ING2 POU5F1 AFDN RASA1 PSD3 NEUROG3 CABP4 ZNF281 TCAP ANKRD33 PIWIL2 CCM2 GHRHR PHGDH EDA ARX GBX2 SNX10 MEA1 ANGPTL6 CD86 BCL2L1 JAG1
RAP1B MESP1 RRAS2 SCX PROM1 EDAR EID1 RTN4R SSBP3 MKKS IL12B MEF2A HCN1 NR5A1 MAPK14 BCAP29 RB1 PDX1 HPS4 EGR1 ATRX TSSK3 MED12 ZNF3 ARID4B
ROR2 TCAF2 MPIG6B ZP3 MMP2 JAK1 RHCG NUBPL CREM CUL7 NHEJ1 DCLRE1C JAM3 SHB NME1 MTM1 SNRK BATF3 TPM4 CASP8 CEP290 EPHA8 GTPBP4 ELK1 TGFBI
MSI1 FEV PSD CATSPER1 TCF7L1 ZGLP1 THRA IFNA10 VEGFD PKNOX1 PRLR ODF4 SOHLH1 PPDPFL IFT172 ELAVL3 FZD10 SCFD1 TMEM119 SOX9 PTPN2 STRADB MUSK MAP3K1 CXCR4
GAB3 STYK1 TSNAX NRCAM IGSF10 TDRD6 CEBPG KRT75 THY1 CATSPERG FGF20 NUP210L SOX12 NRG1 MAEA BBS7 CATSPERD STK11 SULF2 XBP1 RUNX3 GCM1 PLD4 RAPGEF1 NHLH2
PTGER4 PHB1 AHI1 GATA3

Gene list: cellular developmental process
A biological process whose specific outcome is the progression of a cell over time from an initial condition to a later condition. (Gene Ontology, GO_0048869)
Link: http://amigo.geneontology.org/amigo/term/GO:0048869
